Gene set: MP_DECREASED_PARAXIAL_MESODERM_SIZE
Species: Mus musculus
Database: MSigDB 2026.2.Mm, Mammalian Phenotype Ontology
Description: reduced size or deficiency of the mesoderm lying at either side of the midline embryonic notochord that, on segmentation, forms the paired somites
Exact source: MP:0012183

Members (10):
Ddx11, Epb41l5, Exoc4, Fgfr1, Gt(ROSA)26Sor, Itga5, Mixl1, Nup133, Poglut1, Prkar1a
